system process
Macaca mulatta, Gene Ontology annotations

A multicellular organismal process carried out by any of the organs or tissues in an organ system. An organ system is a regularly interacting or interdependent group of organs or tissues that work together to carry out a biological objective.

Identifier: GO:0003008
Synonyms: organ system process
Parent terms: is a multicellular organismal process
Child terms with annotated genes: muscle system process (133); circulatory system process (234); renal system process (70); respiratory system process (5); excretion (14); digestive system process (47); nervous system process (707); endocrine process (22)
Aspect: biological process
Further genes annotated only to more specific terms: 1032
Evidence codes: IEA electronic annotation

Genes annotated directly: involved in, IEA (28):
ADCY1, ADCY3, ADCY5, ADCY6, ADCY7, ADCY8, ADCY9, BDKRB2, F11R, HTR4, ITGA3, KCNQ1, LOC106993363, LOC713323, LOC715653, LOC717598, NOS1, OR51A4, OR51B5, OR51E2, OR51G2, OR51M1, OR51S1, SVEP1, TBC1D8,
TBC1D9, TBC1D9B, TRPA1
